heteromeric SMAD protein complex
Xenopus tropicalis, Gene Ontology annotations

A protein complex composed of SMAD family proteins, a transcription factor complex which binds to the promoters of target genes and recruits co-activators and histone acetyltransferases, facilitating transcription. Phosphorylation of the non-SMAD4 subunit(s) enables binding of SMAD4 to form heteromeric complexes that enter the nucleus to initiate gene transcription. DNA-binding specificity is conferred by other transcription factors binding to SMAD complexes. Interactions with coactivators or corepressors modulate their transcriptional activity. Can be heterotrimeric or heterodimeric.

Identifier: GO:0071144
Parent terms: is a SMAD protein complex; is a RNA polymerase II transcription regulator complex
Aspect: cellular component
Evidence codes: IBA biological aspect of ancestor

Genes annotated directly: part of, IBA (9):
- smad3 (SMAD family member 3)
- smad4 (SMAD family member 4)
- smad6.2 (SMAD family member 6, gene 2)
- smad2 (SMAD family member 2)
- smad6 (SMAD family member 6)
- smad7 (SMAD family member 7)
- smad9 (SMAD family member 9)
- smad10 (SMAD family member 10)
- smad1 (SMAD family member 1)
